Gene set: NCIH647_LUNG
Species: Homo sapiens
Database: Harmonizome dataset CCLE Cell Line Proteomics
Description: Lung Adenosquamous Carcinoma cell line (Cancer Cell Line Encyclopedia)
Link: https://depmap.org/portal/cell_line/NCIH647_LUNG
Set type: cell line
Association: gene-cell line associations by differential expression of genes across cell lines
Measurement: protein expression by mass spectrometry

Genes (294):
PDCD2 GAMT PTPN18 GPR180 AGPAT3 D2HGDH MTPN SOWAHC CHMP2A MARCHF7 WRAP73 TGM5 MTFMT NUDT9 PANK3 ACTR3B CDCA7L PRODH COA4 TTC27 PFKFB4 COL1A1 DCUN1D3 NARS2 PCYT1A
RILP PECAM1 SLC35F2 PIN1 FERMT3 SNRPB NHSL1 IL1RN DSE SMPD1 TK1 N4BP2 KANK4 PTS RASAL1 CDK19 S100B MTAP GLDC CLTB PALM3 SUMO1 PTMA TGIF1 KRR1
COL14A1 CRTC2 CFAP418 INF2 GNPTG NDUFB2 SNX25 EPHA6 C1QBP MRPS10 SEPTIN2 SNAP29 AGFG2 C2orf68 TBX3 PPM1H ENTPD4 TENM2 PIK3C2A CAD HEXB NOL8 CLU CEP57 INTS11
LUC7L3 APBB1 DYNC1H1 PTBP1 NOL6 GAS7 RGP1 ITPR2 THAP12 ARFGEF1 LXN ARMC6 HACL1 THAP4 GPSM2 ARHGAP18 UBQLN2 CAMK1D MBNL2 SYNGAP1 ZNF552 JADE3 RBM3 FADS3 TBC1D24
ANTKMT KIF5C MAPK14 IFIT2 PPCDC XPO5 RAB2A HSP90B1 DCDC1 SEMA4D CSNK1E CCPG1 METTL16 YBX3 BAG3 TM7SF2 PEX2 C14orf93 WDR87 PRKDC MSL3 ADAT3 USP7 ATP7B TNRC6B
GNPNAT1 CSNK1A1 FYB1 RNF168 MAP4 LBR STK24 AP2S1 HSPD1 RABEP1 CSN2 CISD1 TVP23C PIGN ZHX3 UBE2D2 MANBA MIA2 GALNT5 MRPL53 HAGH DIAPH1 EIF2S3 PSMD4 SERBP1
CNP SSBP2 MYO18A LPP RPL10 E2F5 CHMP5 TATDN2 MAD2L1 YES1 TSPAN3 TPM3 MLXIP DNAJC13 DGCR6L PABIR2 GATM CEP72 NIFK RRM2B MTOR COX5A LIAS MUC13 AP1AR
VPS39 PPP1R3D DOT1L ELP5 SNX5 MGAM DPP4 RAB8B SERPINF1 RNF114 EIF2B4 CLIP2 CLCN3 SLC38A5 CEP43 CPTP ACSS3 SNX11 CHD1 CWF19L1 MFSD1 MYH9 ELOVL5 NCBP1 INTS10
EP400 SEC11A RBBP7 FLT4 OPA1 CCDC50 FARP2 RAB4A TTC4 PSMA5 CPM METTL18 TRIOBP NUP62 RSRC2 PCBP2 ZC3H3 ASRGL1 GINS1 ACTA2 GPATCH8 TAF2 SDHAF2 ACP5 MYOF
TOR1A ACOT11 SEPTIN9 H1-0 MREG KLK6 BRD8 MAPKAPK3 SLF2 TRIM29 PHLDA2 WDR55 FNBP1 RANBP2 PREX1 RNF166 ZMYND11 KRT12 BLOC1S1 R3HDM2 API5 SP140L KIFAP3 NUS1P3 HOGA1
SPTAN1 PDCD5 AKR7A3 ANKRD12 PPP4C RAB17 NT5C ARPC2 OTULIN WIPI2 DPH6 ARL3 NCBP3 RAB11FIP3 NIPBL GSN PDIA5 FAHD2A MBTPS1 CD81 CRYM HGH1 RALY SLC25A29 NOCT
GNAI3 NOC3L MEIS1 PXMP2 BSPRY RBMX OSBPL3 SLC5A3 ILF3 ERGIC3 PLEKHF2 CRKL B3GNT2 TAB3 F2R SHARPIN RALGPS2 HSDL2 ZDHHC8
